# Yaba-like disease virus 39L protein (gene: 39L)

Organism: Homo sapiens
Source: Enrichr library Virus-Host PPI P-HIPSTer 2020
Set type: human proteins that interact, or are predicted to interact, with a virus or viral protein
Resource: http://phipster.org/

Genes (58):
- SIRT1 (sirtuin 1)
- PSMD1 (proteasome 26S subunit, non-ATPase 1)
- B2M (beta-2-microglobulin)
- HSPA4 (heat shock protein family A (Hsp70) member 4)
- SOX2 (SRY-box transcription factor 2)
- SFN (stratifin)
- UBD (ubiquitin like modifier D)
- MSN (moesin)
- VARS1 (valyl-tRNA synthetase 1)
- BRCA1 (BRCA1 DNA repair associated)
- ABI1 (abl interactor 1)
- GSK3B (glycogen synthase kinase 3 beta)
- STAT1 (signal transducer and activator of transcription 1)
- EP300 (EP300 lysine acetyltransferase)
- VCAM1 (vascular cell adhesion molecule 1)
- GRK2 (G protein-coupled receptor kinase 2)
- APP (amyloid beta precursor protein)
- BAG3 (BAG cochaperone 3)
- SUMO2 (small ubiquitin like modifier 2)
- NCBP1 (nuclear cap binding protein subunit 1)
- AP2A1 (adaptor related protein complex 2 subunit alpha 1)
- YWHAB (tyrosine 3-monooxygenase/tryptophan 5-monooxygenase activation protein beta)
- CTNNB1 (catenin beta 1)
- YWHAE (tyrosine 3-monooxygenase/tryptophan 5-monooxygenase activation protein epsilon)
- ATM (ATM serine/threonine kinase)
- YWHAZ (tyrosine 3-monooxygenase/tryptophan 5-monooxygenase activation protein zeta)
- HSPA5 (heat shock protein family A (Hsp70) member 5)
- TRIM28 (tripartite motif containing 28)
- ELAVL1 (ELAV like RNA binding protein 1)
- HSPA8 (heat shock protein family A (Hsp70) member 8)
- VCP (valosin containing protein)
- UBC (ubiquitin C)
- U2AF2 (U2 small nuclear RNA auxiliary factor 2)
- NPM1 (nucleophosmin 1)
- PFAS (phosphoribosylformylglycinamidine synthase)
- CSNK2A1 (casein kinase 2 alpha 1)
- PCNA (proliferating cell nuclear antigen)
- GRB2 (growth factor receptor bound protein 2)
- YWHAG (tyrosine 3-monooxygenase/tryptophan 5-monooxygenase activation protein gamma)
- TARS1 (threonyl-tRNA synthetase 1)
- FN1 (fibronectin 1)
- SYVN1 (synoviolin 1)
- SRC (SRC proto-oncogene, non-receptor tyrosine kinase)
- SUMO1 (small ubiquitin like modifier 1)
- YWHAH (tyrosine 3-monooxygenase/tryptophan 5-monooxygenase activation protein eta)
- TAP2 (transporter 2, ATP binding cassette subfamily B member)
- SQSTM1 (sequestosome 1)
- CUL3 (cullin 3)
- CDK2 (cyclin dependent kinase 2)
- ESR1 (estrogen receptor 1)
- PSMD4 (proteasome 26S subunit ubiquitin receptor, non-ATPase 4)
- YWHAQ (tyrosine 3-monooxygenase/tryptophan 5-monooxygenase activation protein theta)
- EZR (ezrin)
- CD8A (CD8 subunit alpha)
- RAD23B (RAD23 nucleotide excision repair protein B)
- SPTAN1 (spectrin alpha, non-erythrocytic 1)
- TRIB3 (tribbles pseudokinase 3)
- STAT3 (signal transducer and activator of transcription 3)
